# Sydenham's chorea

Organism: Homo sapiens
Source: Enrichr library Rare Diseases GeneRIF ARCHS4 Predictions
Set type: genes associated with a disease
Resource: https://www.ncbi.nlm.nih.gov/gene/about-generif

Genes (200):
ABCA2, ABR, ACAP3, ADAM11, ADGRB2, AGAP2, AGAP3, AK5, ANKRD24, APLP1, ARF3, ARHGEF11, ARHGEF25, ASPNAT, ATN1, ATP1A3, ATP2B2, ATP2B3, ATP6V0A1, ATXN7L3, B3GAT1, BCL2L2, BRSK1, BSN, CA11,
CABP1, CADM3, CALM3, CAMK2A, CAMK2B, CAMKK2, CAMTA2, CASKIN1, CCK, CEND1, CHD5, CHN1, CHRM1, CIC, CLIP3, CLSTN3, CNTNAP1, CPLX1, CPLX2, CPNE6, DCTN1, DGKZ, DIRAS1, DLG4, DLGAP1,
DNAJB2, DNAJC5, DNAJC6, DNM1, DYNLL2, EPB41L1, FAIM2, FAM131B, FAM163B, FAM168A, FAM168B, FBXL16, FBXO41, GABBR1, GABRD, GAS7, GDI1, GIT1, GNAO1, GNB1, GRIN1, GRINA, HCN2, HECTD4, HPCA,
HPCAL4, IDS, IGSF8, IQSEC1, IQSEC2, ITPK1, KCNA2, KCNC1, KCNC3, KCNH3, KCNJ4, KCNJ9, KCNQ2, KCNS1, KCNT1, KCTD2, KIAA0513, KIF1A, KIF3C, KIF5A, KLC2, KNDC1, LGI3, LMTK3, LYNX1,
MADD, MAP1A, MAP3K10, MAPK8IP1, MAPK8IP2, MAPK8IP3, MAPRE3, MINK1, MTSS2, MTURN, NACC2, NAPB, NCDN, NCS1, NDRG2, NDRG4, NGEF, NPTXR, NRGN, NRXN2, OLFM1, PACSIN1, PAQR6, PCDHGC5, PDZD4,
PHF24, PHYHIP, PI4KA, PIP5K1C, PKD1, PLEKHB1, PLEKHM2, PNMA8B, PPFIA3, PPFIA4, PPP1R9B, PPP2R2C, PPP2R5B, PPP3R1, PRKAR1B, PSD, RAB3A, RAB6B, RALGDS, RAP1GAP, RASGRF1, RIMS3, RP5-1187M17.10, RPH3A, RUNDC3A,
SBF1, SCAMP5, SCN1B, SEPTIN5, SIRPA, SLC12A5, SLC17A7, SLC1A2, SLC22A17, SLC25A23, SLC6A17, SLC6A7, SLC8A2, SNAP25, SNAP91, SNCB, SNPH, SPRYD3, SPTAN1, SPTBN4, STX1A, STX1B, STXBP1, SULT4A1, SV2B,
SYN1, SYN2, SYNGR1, SYP, SYT1, TAOK2, TEF, THRA, TLE5, TMEM151B, TMEM59L, TNPO2, TOLLIP, TOM1L2, TPPP, TUBB4A, UNC13A, UNC5A, VAMP2, VSNL1, WBP2, WNK1, YWHAG, YWHAH, ZER1
